Gene set: Mast_cell_line
Species: Homo sapiens
Database: Enrichr library Jensen TISSUES
Set type: genes or proteins expressed in a tissue or cell type
Resource: http://tissues.jensenlab.org/

Genes (10):
CCL2, CMA1, CPA3, CXCL8, DYNC1I2, FCER1A, GATA1, MRGPRX1, MRGPRX2, TSLP
